# MP:0006138 congestive heart failure

Organism: Mus musculus
Source: Enrichr library MGI Mammalian Phenotype 2017
Set type: genes associated with a phenotype

Genes (48):
Ace2 Adipoq Atp2a2 Cacna1c Cap2 Cav1 Des Dnm1l E2f3 Epas1 Epha3 Fkbp1a Hand2 Hey2 Hpgd Idua Igf2r Klf3 Lmod2 Map3k1 Mb Med30 Mgrn1 Mir22 Mrtfb
Mycn Myh10 Myl2 Mylk3 Npr1 Pax3 Pcnt Pdgfb Ppargc1a Ppp1r13l Ptger4 Rb1cc1 Rxra Sox9 Tcap Terc Tfap2b Timp3 Tll1 Tnni3 Ube4b Xiap Zfpm2
